# PMC5840266-41598 2018 22384 MOESM13 ESM.xlsx-UBE3A KD significant-Unnamed 23 AR

Organism: Homo sapiens
Source: Enrichr library Rummagene transcription factors
Set type: gene sets mined from supplementary tables of open-access papers
Resource: https://rummagene.com/

Genes (637):
VDAC3 LAMTOR4 NUDT2 ABLIM1 MARCKS RPIA PDE12 PIK3R4 FBLIM1 ITSN1 VPS53 SOD1 MLEC HNRNPA1L3 FAR1 SDAD1 NOP14 PEX5 SDE2 GJA1 MIS18A SLC39A10 NAA20 CEP43 PCYOX1
APOBEC3F MELK NDUFS8 FHL1 DPH1 RPS12 H3C15 PUS3 RPS16 P4HA1 YES1 APOBEC3B MCCC2 PTPN1 CDC23 SMARCE1 BLOC1S1 HOMER1 GPS1 SLC38A2 ADGRL2 KNTC1 CARHSP1 SRSF10 AAAS
SMYD3 GNAI2 RPS10 UBE2Q1 TIMELESS PRMT6 QRSL1 MBTD1 PMF1 UBL7 STK4 CCDC9 CHMP1B LGMN RBM47 DLST CCDC47 PCBP1 SNX5 TOR1A ANAPC7 GTF3C5 UCHL1 FSCN1 CANX
SETSIP ACSL4 XRCC1 GNAQ FN1 RPAP1 HNRNPH3 PARD6B PFDN2 FKBP3 PGK1 RPL22L1 LZTFL1 ME1 PLXNB2 INIP EPHX1 PRPF38A TOMM70 PQBP1 NIPSNAP1 OCRL PAWR ALDH9A1 LTV1
GFM2 BZW1 TJAP1 VPS39 PDCD6 EPPK1 MED27 BPHL PANK4 DENR RPL34 APOBEC3H RALY ACSS2 NIT2 DDB1 GLB1 HSD17B7 NOL9 UBE2Z MRM1 RASA1 CRBN TMEM43 APEX1
ENO2 IGSF1 ANKFY1 SEC13 IGFBP2 TTI1 TECR DERA BAG4 TPMT AK4 GPX7 SCCPDH REPIN1 GAA EWSR1 UBA5 PPP2R2A ATP6V1G1 NSF PSMB3 TRAPPC1 ARID1B ZC3H7B SDF4
CHID1 VPS35 RNH1 MOB1A GET4 HAPLN3 PPP4R3A PHAX HDLBP EIPR1 EPB41L5 BSG NDUFAB1 HACL2 LGALS3BP CYCS MMS19 DAZAP1 S100A13 UTP4 PPP1R7 ARPC3 AGTPBP1 SYNCRIP RCC1
S100A6 IDO1 ATP6V1E1 SET P3H4 RPN2 CYB5B HK2 LYN BANF1 DSP G3BP2 TRIOBP NAA30 FANCD2 MAPK6 SNAPIN GRK2 GAK HSPH1 GGCT FBL CTNNBL1 APMAP ATP5ME
DFFA ZC3HAV1 UTP14C FOXRED1 RBM15 SLTM NUCKS1 DYNC1LI2 TUBGCP3 PHF23 MYCBP ARMCX2 NDUFA11 FARSA NDUFA2 THOC1 GSS DNAAF2 VAC14 EFHD2 DHCR7 RBM19 PRKAR2B SOD2 UBE3C
ZC3H4 PDXK MAP7 RSRC2 MED17 COX5A GGH RPS23 SELENON APRT SLC25A10 ATP2A2 WRNIP1 TOLLIP ATG5 NDUFS2 CDK11B PURB ZC3HC1 SUGP2 CCDC25 MEPCE ZNF326 FXR2 PSMD5
PMF1-BGLAP ACOT9 NCLN CTNNB1 PGLS MYO1D GRWD1 ARAP3 AGO2 KDM5C SEC61A1 UBE3A G6PD TRIM56 NAGLU CTBP1 MYO18A NAA40 METTL1 SDHB AP3M1 NDUFA8 MKLN1 IPO11 CAMKV
UBQLN2 RFC5 CCDC12 TRAPPC4 EZR FBXO2 EIF3G SMC5 COA7 AACS STK39 MTPN SNRPB2 CHMP2B TAGLN2 MIPEP TMX1 N4BP3 IFITM2 FADS2 PRPF19 NCK2 B2M IGSF8 HIKESHI
MRPS7 CDK2 NCK1 VAT1L UQCRHL FBXL18 POLDIP2 MTHFD2 NUSAP1 GSPT2 MTX2 RAD1 NAPG TSTD1 RMDN3 PGM3 CLU IDH2 YBX1 CYP2S1 ZC3H11A SNX4 MID1IP1 ZFHX2 KATNA1
NSMCE1 FLOT2 POLR3G PRPS2 TRIP13 ABCF1 GLA UQCRH RPL10A SNRPC ZNF451 PPME1 CALR VPS51 PPP6C GPATCH8 PTGR1 AIP FUS H3C14 FABP5 RPLP1 ACP2 ANKZF1 CNMD
PRIM1 SETD3 HMGN1 RNF220 VPS13C CHAMP1 ZNF428 PPM1G CPT2 ELP2 CRNKL1 MACROD1 HMGN5 CNOT8 TCOF1 CNOT3 ECH1 ATP5MG AK2 RPN1 GCHFR EXOSC6 H3C13 GNL2 PPA1
RIC8A ABRACL DPP9 MPHOSPH10 RRM2B MON2 GSTO1 BDH1 RPS27A TACC3 PGAM1 PMS1 HEXB MTX1 ARL2 GAP43 COG8 HSBP1 GNPDA1 THY1 CDK11A PRODH RMDN1 HNRNPH1 AASDHPPT
SUCLG1 HLTF ALDH7A1 SLC7A5 COX7A2P2 PDK3 UTP14A LENG8 ERO1A URM1 KLHL7 GSTM4 ACTR10 PRRC2C ZMYM4 PITPNA SMG9 RPL27 PDIA3 PIGS PRPS1 WDR54 PCCB NDUFAF3 EMD
STAT6 ETFB APOBEC3D CWC27 BUB1 NAPRT NUDCD3 WAPL RPS27L CKB LUZP1 FUCA2 SERPING1 TMEM97 ACOX1 HNRNPA1L2 CASP8AP2 SSB BCAT2 DHODH PWWP2A CD81 HMOX1 CUTC SCFD2
MAD2L1 ACBD3 CSTF2 LACTB DNAJB11 DNAJC3 NHP2 YWHAG HNRNPUL1 RPS6KA3 DOCK1 PLIN2 TKFC HNRNPA1 SYPL1 SNRPD3 GGA1 COG3 FABP5P3 NDUFB3 CDV3 ANP32E PGAM4 DECR1 COX7A2
POLA2 PRKAG1 SMC6 PSMA2 PSMB6 BCAP31 IPO9 KHDRBS3 LAMTOR5 ARSK MAP1B TUBA1C NIBAN2 STAM SNCG HAUS5 TCF25 LGALS1 QSER1 DNMT1 OPA1 YWHAB SH3BGRL3 RXRB BID
XRCC5 NAF1 CAB39 NDUFS3 LMAN1 LMAN2 FADD RPA3 HAT1 THAP11 FSTL1 ALMS1 CLDN6 ZC3H15 PSMD12 SF3B5 TUBB3 MRPS23 PSME2 MYO1C PSMA3 GLRX HNRNPA0 GMFB GATM
RPL6 EIF3M TALDO1 HAUS3 AARS1 EPS15 MRPS34 NSMCE2 MRPL9 TMPO SERPINB9 GNAI3 NOP10 CSRP2 CHCHD6 UBXN1 NIPSNAP2 TSR2 PEBP1 TOMM40 TP53RK SCLY ZNF207 HMGA2 PROM1
TF SRP54 ZC3H11B WDR55 EXOSC2 STT3B H1-2 AKAP12 IVD CNOT12 APEH QPRT MFGE8 YLPM1 WDR45B ZSWIM7 ALYREF EIF2S2 DNAJC21 LIN7A BPTF CISD2 PMVK TRAPPC6B ATP5MGL
KPNA3 GSTK1 BTF3 KCTD5 DAG1 MTCH2 LLGL1 CKAP4 GABARAPL2 NDUFS4 BASP1 NASP MEX3D ANAPC4 HP1BP3 ARHGDIA SMG6 CASP3 COG4 AK4P3 POLR2D LYPLAL1 TRIP12 PCBP2 HSPA4L
HS1BP3 PGM1 SYAP1 DHRS11 IFITM3 GOLGA4 UBR5 ATXN7L3B HERC2 RTN3 PCLAF LAMP2 DCAF7 TRIP6 GPATCH4 ZRANB2 SUCLG2 NSUN6 APOBEC3G HDHD5 RABGGTA RPL12 PRP4K SLC3A2 GAMT
DHCR24 CAPZA2 AP1B1 PPFIBP1 LSM5 BRD2 DYNC1I2 PGRMC2 SLC25A13 HEATR5A CCNA2 LAMTOR2

Study: PMC5840266
